GO term: CTP salvage
Species: Bos taurus
Database: Gene Ontology annotations
Description: Any process which produces cytidine 5'-triphosphate (CTP) from derivatives of it, without de novo synthesis.
Identifier: GO:0044211
Synonyms: CTP biosynthetic process via salvage pathway; cytidine 5'-triphosphate salvage
Parent terms: is a CTP biosynthetic process; is a pyrimidine ribonucleotide salvage
Aspect: biological process
Evidence codes: IEA electronic annotation; ISS sequence or structural similarity

Genes annotated directly (3):
- UCK1 (uridine-cytidine kinase 1): involved in, ISS; IEA
- UCK2 (uridine-cytidine kinase 2): involved in, IEA
- UCKL1 (uridine-cytidine kinase 1 like 1): involved in, IEA
